tRNA-specific adenosine deaminase activity
Danio rerio, Gene Ontology annotations

Catalysis of the reaction: adenosine + H2O = inosine + NH4+, in a tRNA molecule.

Identifier: GO:0008251
Synonyms: tRNA-adenosine deaminase activity
Parent terms: is a adenosine deaminase activity; is a catalytic activity, acting on a tRNA
Child terms with annotated genes: tRNA-specific adenosine-34 deaminase activity (1)
Aspect: molecular function
Evidence codes: IBA biological aspect of ancestor; IEA electronic annotation

Genes annotated directly (1):
- adat2 (adenosine deaminase tRNA specific 2): enables, IEA

Genes annotated directly: enables, IBA (4):
- adarb1a (adenosine deaminase RNA specific B1a)
- adarb2 (adenosine deaminase RNA specific B2 (inactive))
- adad2 (adenosine deaminase domain containing 2)
- adar (adenosine deaminase RNA specific)
